# MIXL1 (Mix paired-like homeobox)

Organism: Homo sapiens
Source: ChIP-Atlas target genes
Method: ChIP-seq peaks within 5 kb of the transcription start site, averaged over public experiments; at most 1,000 genes are listed

Genes ranked by mean peak score (1000):
NPAS4 XKR7 IQSEC3 EIF2B5 MTRNR2L2 MSH3 DHFR FAM24A INSM2 LIN28A MYDGF MTRNR2L1 HTR5A ANKS4B KCNH7 MTRNR2L8 GLRA1 ZBTB12 EHMT2 C2 VPS33B NKX1-1 GTF2H4 CELSR3 INTS5
VNN3P SMIM17 L1CAM RAB37 GMEB2 DLGAP3 RNASE8 CPLX2 CELA3A DARS2 CENPL OSER1 POLR1H PRSS22 SMG8 SF3A3 HSPA4 LHFPL5 CCDC59 CHGB IPO4 ZNF778 TMEM107 EPHA10 GDAP1L1
WDR74 BARHL1 RTBDN CREBL2 RPL27 C1QTNF1 SPRED2 UTP3 IL15RA RANBP3 RIC8B MYT1 ARSF THBS4 RPL38 MTX3 SGK2 TTC31 PEX3 ADAT2 CDC50B NRSN1 SPINK1 SNAP25 SST
AMBP SPATA2 CDK5RAP1 GLDN RPS14 MAP3K7CL CCT8 SH3YL1 ACP1 STMN3 RTEL1 IL1R1 MAPK8IP2 TYW3 CRYZ NEK2 ZDHHC19 SLC51A PKDCC GRM1 ALKBH5 PTPRN SIGLEC10 UGT2A3 SLC39A3
PRMT5 QSOX1 PPIP5K2 GIN1 FGA NT5DC3 KRR1 FN3K SLC22A2 TMC7 SMARCD2 GLYATL1 TMEM169 PECR EGLN1 DDR1 SMUG1 NPPB POLR3E NVL NME1-NME2 NME1 BDH2 TEFM KIF3B
IRF9 DUX4 CABP7 ATCAY C5AR1 DENND2B CPA3 DIDO1 KANSL3 FER1L5 CCR7 TACO1 HPCA CFAP69 NDUFAF5 ESF1 SCRT1 TERF2IP KARS1 SLC45A4 NTSR2 GALK2 COPS2 UNC80 BORCS7
POLR2J3 CYB5R4 UGT2B10 VWC2L MRPL19 CRYGS ALG10B REXO5 ERI2 CST5 RTTN OGDHL ENPP2 PUS1 CCDC38 AMDHD1 SNRPB DUSP16 USP30 SVOP GSDMA NDUFAF1 TRIM74 TRIM73 TMEM242
PRODH2 HSD17B6 THAP1 GJA10 ALDOB CES4A SPATA25 NEURL2 CTSA PFDN4 PLEKHM3 HS3ST2 CCAR2 C8orf58 SAXO2 PHF10 EFL1 CCDC174 SLX4IP MKKS LRRC59 BECN1 TANK NANOGP8 MINPP1
SIRT4 KRTAP3-1 ERICH5 ATP5F1B GTF3C3 WDR36 COX16 MMP24 KATNA1 SRRM3 FKBP3 FANCM SEC14L1 SCGN CHD1L INTS12 GSTCD CLDN14 FETUB EIF3F CREBRF XCL2 FST UGT1A1 CSTF1
AURKA MRPS18C HELQ CCDC92B HES3 MTF2 TOX4 RAB2B HEXIM2 STX16 NRL CDIP1 CYP3A5 KLF6 RABGGTA NUF2 AARS2 CNNM3 SLC25A21 SLC33A1 SEZ6 KDM3A IFT38 C16orf90 PPIL1
POLR2J C6orf89 VPS25 TRIM24 KDM8 COMMD2 CDK3 SCNN1A LTBR SYNJ2 METTL15 KIF18A FLRT3 PSMD9 LTB4R2 LTB4R HPD CIDEB CALHM4 PPARD PRADC1 CCT7 TUT1 MDP1 CHMP4A
MRPS23 B4GALT1 AHCY TMEM9 RAB11FIP4 RNF135 SLC12A5 GPT2 EPOP RBM28 ANK1 NUBPL GLRX2 STAT3 DENND4A USP18 RGPD2 ATP5MC2 TBPL1 CCL16 CASP10 ALDH4A1 PDE1C DCAF11 TTI2
TMEM181 WASHC2C SOST PRRG2 NOSIP NPNT MRPS31 FGG SLC17A2 PCK2 CARD16 C6orf47 BAG6 APOM TMEM106A SCIMP DNAJB3P ZNF350 PDE4C CWC25 BCAS2 AKIRIN2 VGF TK1 NDN
NCOA7 BAIAP2 LSG1 EVI5 ZNF165 NUP35 CGA DCP1A SRARP POLG GOSR1 FRA10AC1 CHRM4 NDUFS3 KCNK12 KBTBD4 SF3B6 GP2 FAM228B PPIL3 NIF3L1 C19orf53 ADRA1D SEL1L PLG
PAH SEC23A TMEM186 PMM2 UBR2 FAM194C RGPD1 MED23 CHRNB2 PSMD3 LOC388282 FCRLA EIF3D RRBP1 GINS1 PIGBOS1 PIGB CHGA TTLL6 LAMTOR5 ATF6 SPG7 CYP21A2 CS CRYM
TUBB TEX46 MRPS22 MDC1 KDM1A UTP23 C11orf86 KCNH6 FAM227B DTWD1 CREB3L1 TBC1D19 SLC7A6OS PRMT7 PCK1 PALB2 DCTN5 MAN1A1 DDX1 FGB MITD1 TRIP4 STX18 RALGAPA1 LSM12
G6PC3 TIGD1 EIF4E2 C4orf36 AAR2 RETSAT CYP7A1 SLC35B1 CEBPE ZNF878 ATP2B2 PMVK GSN ARID1A SSBP1 RABL2B YAE1 TUBB1 MIDEAS WTAP STUM SOD2 HIF1AN TM9SF4 MAMDC2
AQR ESR1 NUP153 NFIX ZMYM6 VTA1 NMBR EAPP CDK12 HELZ FCGRT KATNB1 GINS3 CRYGC TBC1D8 STAT1 NGDN MAP2K3 TOMM40 PDE6G MRPL1 BLOC1S5 TSHB RPS7 CRLS1
MRPL44 SNRPB2 SLC1A7 PTPN6 C12orf57 ZNF106 SNAP23 HINT3 CEMIP SLC6A12 ELL2 CCNL1 PLCB1 NDUFA12 CWF19L2 CA5A ZNF501 RFC1 TMEM79 SMG5 SAR1B GRN ZNF217 NUP54 ZNF749
SH2B1 ERCC5 CELA3B GRIK2 CD302 ASRGL1 SP5 OTUD7B MRPS15 DHX16 HTR1A GRIA2 ADNP ILF3 FEM1C BCAR3 ZNF420 THOC5 PUS7L IRAK4 ABT1 ZKSCAN4 TCAF1 LYRM1 DCUN1D3
METTL9 KNL1 TMEM139 SLC22A1 PIK3C2A DEF6 CDIPT CASP2 SCGB1C2 SCGB1C1 PACSIN3 ORMDL3 CIMAP1A RAB5IF NINJ2 MBL2 JAK2 BMS1 TMEM219 PPM1H ARHGEF28 ACADM TNNI2 SNX17 EIF2B4
DENR CTNNBIP1 PLCD3 CBS ACBD4 PKLR LMNA CX3CL1 COMMD1 PDCL CHRDL2 ADAM21 TMEM230 EXD2 CWC22 TUFM SURF6 SLC25A10 MNAT1 CXXC1 ALG10 SCGB1D2 CUL2 AJUBA ZNF750
RAD54L2 PIGL NCOR1 CCR6 FOXJ3 FMNL3 DHX8 GRM2 ZBTB45 SNTB1 PRODH LOC102724788 AP3B2 RPL37 TAF5 PPIAL4F PPIAL4E PPIAL4D H4C3 H1-6 ARHGAP40 UQCC1 PTPRS HAT1 FGL1
ACSM1 TAB1 ZNF225 C17orf75 PPIAL4A BCL2L1 TTPAL TMC8 TMC6 SAMD10 PRPF6 INHBE TGOLN2 RBM25 PPIAL4C MARCHF7 HAGH FAHD1 ANKDD1B ZFYVE27 METTL3 LAPTM4A HBQ1 HBA1 PAFAH2
HDAC2 GSS DPY19L4 CDKAL1 POC5 KIAA1217 SLC2A4RG MLEC LIME1 HSD17B4 WBP1 POLR2C INO80B COPS4 TSFM TRAPPC6B PNN FBXL18 NUP93 AMBRA1 ZNF277 LOC110384692 ITGAE HAL GPR171
DAAM1 C4B_2 C4B C4A CCDC200 SERPINC1 GADD45A DDX18 CCR4 BZW2 PLLP NR1H3 ACP2 UBOX5 PLS1 FASTKD5 CCNC MRPL3 UAP1 BCL2L10 AP3S2 TMEM101 MRPL16 NR1H2 UTP14C
TLE1 STARD13 HBM HBA2 CDC16 LSM4 A1CF EIF2B3 BNIP1 ARSB ABCC6 XKR9 PSMF1 LEO1 LACTB2 ARNT ARL6IP1 POLR2J2 OPA1 GGT1 SMYD2 RPTOR NUDT9 EIF1 AURKAIP1
NOC3L FRG2C EIF4G3 COMMD4 TTI1 RPRD1B DUS2 DDX28 CP TBL1X MCCD1 GPRIN1 GPC6 ZC3HC1 PPP6R1 PDHB FABP1 DSTYK KLB G6PC1 DNAJC6 SULT6B1 SNRPC RXFP4 RASSF10
NR2F1 NHLRC1 LEMD2 DHRS2 CEBPZOS BAHCC1 NUP107 NSUN5 NAT8 MFF GSTA1 ACIN1 CFAP418 ATXN2L USE1 TREX1 PROCR MPV17L TBL3 SALL2 PARP2 USP24 SNTG1 SF3B5 SLC44A1
SLC39A4 HUS1 GSTA2 CPSF1 CGGBP1 C3orf38 TMEM208 NHSL1 FBXL9P ETV4 SLC18B1 CLDN7 TINF2 SLC12A6 PCDH8 NUTM1 NOP10 MBIP KMO ZNG1B ZKSCAN8 RPL22 RAPGEF5 PBRM1 GNL3
URGCP-MRPS24 URGCP SCN9A RNF43 PSMB5 CCDC142 SLC39A6 LRP1 HP FASTKD1 DPP10 ZSCAN12 TMA16 KLHL20 ARHGAP18 ZSCAN31 ZNFX1 PPY RANBP2 API5 TPH2 RPL23 PSMB4 FURIN CCNL2
SRP54 SDR39U1 RTN4 NFKBIL1 CBFA2T2 ATP6V1G2 ZNF394 ZKSCAN5 SCAND3 MBTPS2 CFAP20 ARG1 EMC4 TRIB1 DTD2 AANAT VPS41 PGBD5 H3C12 H2BC17 H2AC17 CEP120 SLC17A9 KPNA6 DOCK6
CFB PIK3R3 KMT2D HAVCR1 GPR6 DAGLA SPOP SLC43A2 RPL31 ZNF843 WDR11 TOP3B SERPINB1 NSFL1C KCNH4 FCF1 AREL1 TSSC4 TM9SF1 SEMA4A RSPH6A AKAP1 ZPBP2 LRRC37A3 IKZF3
IDH3B FIG4 AK9 TIRAP SSR2 SEMA4G RSKR RFFL PLXDC1 DUS1L STAU1 H4C12 DDX27 B4GAT1 TUBA4B TUBA4A STK16 SCFD1 RAB11B GLB1L EGFLAM EDEM2 DCAF10 CCT4 AGXT2
TOMM5 SCAP DHDDS CCL20 C2CD5 ATP5MC3 ZFP37 TTLL2 SH3PXD2A PSMC2 MRPL21 IGHMBP2 EXOSC6 ESYT1 DNAJC2 ALKBH3 MMUT LEMD3 MATCAP1 FDPS EXOC3L1 CMIP CENPQ PKP4 KTI12
CPNE4 CCDC148 TTC4 TET2 TCFL5 NQO1 IL1RN HAPSTR1 APOC3 PPIAL4G BRMS1L ZNF493 WDR24 SMIM26 PRM2 PRM1 EPB41L4B DHRS4 ZBTB40 U2SURP TGIF1 PEX12 PRICKLE4 LRP10 LIMK2
LAMP1 FRS3 DRG2 DEPTOR ZCCHC3 PCMTD1 NDUFC2-KCTD14 NDUFC2 F2 SPATA18 PPIAL4H HECTD1 CEP63 CASP4 ANAPC13 UBB SCAND1 HEATR5A FYB2 ASF1A ZNF205 IFT56 SMIM5 MTIF2 MRPL58
KBTBD2 COQ5 AKR1C1 UNC93A SERPINA11 PCGF1 LBX2 EXOC2 TCERG1 ETFB ATF3 YJU2 PLEKHH2 H4C15 H4C14 EIF2D ANAPC11 ALYREF ABHD12 MRGPRX3 GSPT1 CCDC83 SYMPK SSTR5 NCOA4
MST1L LPIN3 KIF15 KIAA1143 GFRA4 FOXA3 ZKSCAN2 ST6GAL1 NCOA5 HEMK2 GTF2H5 DSG4 C10orf88 VPS72 VMO1 TAF4 SEC22B SATB2 PLXNC1 H4C4 GTF2H2C GLTPD2 GCLM CMTR2 CATSPERG
ZFAND2A TAF3 SUPT7L SRC SNAP47 SLC4A1AP OXA1L JMJD4 CRADD ACTR3 ZNF710 SRP19 NDUFS7 ANXA2 SLC9A2 PARL GOLGA8B DNMT3B DCDC2 CHD8 USPL1 TRMT1 SLC7A7 NOL7 NIP7
